Cholesta-3,5-dien-7-one
Homo sapiens, Probes & Drugs

Targets (8):
- GABRA1 (gamma-aminobutyric acid type A receptor subunit alpha1): cellular pActivity 4.68
- GABRA2 (gamma-aminobutyric acid type A receptor subunit alpha2): cellular pActivity 4.8
- GABRA4 (gamma-aminobutyric acid type A receptor subunit alpha4): cellular pActivity 6.0
- GABRG2 (gamma-aminobutyric acid type A receptor subunit gamma2): cellular pActivity 4.71
- GABRA3 (gamma-aminobutyric acid type A receptor subunit alpha3): cellular pActivity 5.26
- GABRA5 (gamma-aminobutyric acid type A receptor subunit alpha5): cellular pActivity 4.71
- GABRB3 (gamma-aminobutyric acid type A receptor subunit beta3): cellular pActivity 4.71
- GABRB1 (gamma-aminobutyric acid type A receptor subunit beta1): cellular pActivity 5.82
